Synaptic term: regulation of synapse assembly
Species: Homo sapiens
Database: SynGO
GO term: GO:0051963

Annotated genes (12):
- CHD4 (chromodomain helicase DNA binding protein 4): PMID 24991957 (intacttissue, confocal, rnai)
- CTNNB1 (catenin beta 1): PMID 28641114 (intacttissue, confocal, patchclamp, knockout, overexpression)
- ELAVL2 (ELAV like RNA binding protein 2): PMID 24991957 (intacttissue, confocal, rnai)
- EPHB2 (EPH receptor B2): PMID 17122040 (intacttissue, cultneuron, confocal, generic, knockout, rnai, overexpression, antagonist, antibody)
- ICAM5 (intercellular adhesion molecule 5): PMID 23015592 (cultneuron, confocal, patchclamp, knockout, antibody)
- LRRTM4 (leucine rich repeat transmembrane neuronal 4): PMID 23911103 (intacttissue, cultneuron, nonneuron, confocal, patchclamp, rnai, overexpression)
- NRG2 (neuregulin 2): PMID 26674872 (intacttissue, patchclamp, rnai, overexpression)
- NTN1 (netrin 1): PMID 24174661 (cultneuron, wffluo, patchclamp, knockout, overexpression, antagonist)
- OGT (O-linked N-acetylglucosamine (GlcNAc) transferase): PMID 28143929 (cultneuron, confocal, wb, knockout, overexpression, antibody)
- PPFIBP2 (PPFIB scaffold protein 2): PMID 21084592 (intacttissue, confocal, knockout)
- RAP2A (RAP2A, member of RAS oncogene family): PMID 30063210 (intacttissue, confocal, fret, knockout, overexpression)
- SRCIN1 (SRC kinase signaling inhibitor 1): PMID 28641114 (intacttissue, confocal, patchclamp, rnai, overexpression)
